Pediatric Aids
Homo sapiens, Harmonizome dataset DisGeNET Gene-Disease Associations

Link: https://www.disgenet.org/browser/0/1/0/C0237967
Set type: disease
Association: gene-disease associations curated from genetic association studies
Measurement: genetic association by data aggregation from genome-wide association and other genetic association studies

Genes (8):
- APOBEC3G (apolipoprotein B mRNA editing enzyme catalytic subunit 3G)
- S100B (S100 calcium binding protein B)
- CCR5 (C-C motif chemokine receptor 5)
- CXCL12 (C-X-C motif chemokine ligand 12)
- NOS2 (nitric oxide synthase 2)
- ABCB1 (ATP binding cassette subfamily B member 1)
- CUL5 (cullin 5)
- TBC1D9 (TBC1 domain family member 9)
